Disease: syndromic X-linked intellectual disability 14
Species: Danio rerio
Database: Alliance of Genome Resources disease annotations
Description: A syndromic X-linked intellectual disability characterized by mild to severe intellectual disability, autistic features, slender build, poor musculature, long, thin face, high-arched palate, high nasal bridge, and pectus deformities that has material basis in mutation in the UPF3B gene on chromosome Xq24.
Identifier: DOID:0060821
Synonyms: MRXS14; syndromic X-linked intellectual developmental disorder 14; syndromic X-linked mental retardation 14
Parent terms: is a syndromic X-linked intellectual disability
Evidence codes: IEA electronic annotation

Associated genes (1):
- upf3b (UPF3B regulator of nonsense mediated mRNA decay): implicated via orthology, IEA based on UPF3B (Hsa)
